Gene list: MP_DECREASED_LOCOMOTOR_ACTIVITY
Species: Mus musculus
Database: MSigDB 2026.2.Mm, Mammalian Phenotype Ontology
Description: general reduction in locomotor activity; reduced movement from one place to another
Exact source: MP:0001402

Members (852):
Atg4c, Gpr37, Strada, Col9a2, Trarg1, Itpkb, Cdyl2, Cbarp, Cmpk2, Lbr, Atf3, Park7, Bahd1, Rxfp3, Drd1, Egr2, Ubr1, Xkr4, Pde10a, Pura, Ccdc141, Grm1, Fbxo2, Cep170b, Gars1,
Gcnt2, Lmod2, Mmd, Rsbn1l, Zbtb12, Cpeb3, Ids, Zfp280d, Isca1, Mc3r, Trh, Gpr101, Unc5c, Pja1, Rnf187, Zfp423, Slc48a1, Agpat2, Slc39a8, Igf2bp1, Glb1, Pdyn, Myg1, Iqsec3, Meis1,
Pdlim4, Npy, Sgce, Mettl3, Cers1, Robo1, Gpatch4, Gabbr1, Atrnl1, Nbea, Macroh2a2, Trappc4, Dlgap2, Dnajc12, Dock3, Lepr, Evi5l, Apex2, Mkks, Prdm8, Trim37, Agl, Ier5l, Pitx3, Slc7a10,
Gatad2b, Otc, Alkbh7, Htt, Hgsnat, Zic2, Nodal, Cyp17a1, Chd8, Ogdhl, Lrrc17, Qki, Maoa, Mrpl41, Cib3, Mcm2, Ftl1, Ppp1cc, Tiam1, Gns, Cdkl5, Kif1a, Dbp, Vps13c, Hnmt,
Dipk2b, Faah, Hcn2, Tmem74, Hcn1, Tox2, Ncoa3, Adprm, Ankle1, Kdm1a, Il9r, Cacna2d1, Prx, Magel2, Nos3, Ncoa2, Kat8, Gdf15, Naxd, Scnn1a, Tph2, Il1r1, Htr2c, Zeb1, Arid1b,
Camk4, Mvk, Lrp5, Mbp, Hif1an, Cx3cl1, Tor1a, Clcn1, Bmp3, Tent5a, Zbtb5, Mcur1, Prss12, Snx6, Dynll2, Pipox, Abcb11, Foxb1, Pepd, Ldb3, Ogg1, Slc6a4, Flnc, Gnb1, Atp1a2,
Sigmar1, Efr3b, Oprm1, Ndufa1, Akap11, Pstpip2, Ddc, Drd3, Cpap, Ptgfrn, Sstr1, Hcrt, Plppr5, Prg4, P2rx2, 2700054A10Rik, Eif4a2, Msi2, Insig1, Ank2, Vdr, Spata24, Vps35, Gjc2, Ncln,
Smdt1, Epdr1, Vps37d, Arfgef1, Cyp11a1, Psip1, Vegfb, Drd4, Serac1, Ncf1, Coro1c, Tcf7l2, Tmsb4x, Ttbk1, Gatm, Atxn7, Taar8b, Id2, Galr3, Ces1c, Dyrk1b, Fam83h, Pgap4, Atp5mc3, Pdpr,
Pdlim5, Slc6a8, Tmco6, Bltp1, Kcnt1, Ndufs1, Trip11, Chst8, Bckdk, Ikzf4, Bche, Kif20a, Gulo, Gk, Als2, Dhx30, Agtr2, Colgalt2, Clp1, Lrch2, Cops4, Spr, Cox7a2l, Chst10, Mir199a-2,
Smarce1, Ddx17, Lep, Xrcc5, Mipol1, Lmod3, Prdm12, Rbpjl, Rnf25, Elk3, Fezf2, Afg2b, Slc6a2, Phlpp1, Tk2, Wfs1, C1ql4, Tnfrsf1b, Zfr2, a, Dnm2, Kdm3b, Arl6ip5, Nat8l, Rps23rg1,
Fzd1, Barx1, Sox14, Gnas, Nemp1, Elovl5, Thoc6, Eml1, Tmem79, Ddx21, Rln3, Rnf148, Trex1, Adk, Arhgef12, Enah, Npffr2, Syce1, Msantd2, Pts, Fa2h, Slc18a2, Apod, Sstr2, Nars2,
Kcnd3, Cdo1, Kl, Il1rl2, Gad2, Endod1, Mamdc2, Id4, Dnajc5, Mbd5, Cntnap1, Lrrc4b, Edrf1, Tubg1, Bcs1l, Fyn, Dcaf11, B4galnt4, Mecp2, Atxn1, G0s2, Pmp22, Ttr, Slurp2, Socs7,
Pllp, Drd2, Slc6a1, Foxg1, Dync1h1, Chst3, Gabra2, Sirt1, Aaas, Txndc11, Idua, Kpna2, Ino80d, Casp6, Gh, M6pr, Pus1, Tgm1, Myo1b, Dtx1, Gbx1, Cd81, Brd3, Nxn, Rpe65,
Clptm1, Lmna, Acot13, Bsx, Slc25a18, Ccar2, Pank3, Smn1, Ube3c, Cyp2d22, Htra2, Lyst, Stt3b, Foxo6, Rab3il1, Bex2, Ino80, Foxr2, Tgfa, Cacna1c, Neb, Pcsk1, Ank3, Cnot7, Cacna1i,
Selenot, Rnf10, Gigyf1, Acvr1c, Dazap1, Sod1, Sertad3, Dhcr7, Errfi1, Slc4a10, Rnase10, Trappc9, Zfp579, Tbx3, Gnrh1, Cyp7a1, Gnl1, Rtn4r, Dcaf5, Zfp605, Mdc1, Mras, Nab2, Atp7b, Lama2,
Vsig4, Mettl23, Nudt15, Mgll, Cct3, Lhx6, Dpcd, Rasd2, Hdac4, Slc1a1, Mpv17, Crebbp, Nmu, Hoxc13, App, Dsg1c, Phf14, Cavin1, Chrne, Synpo, Hrh3, Popdc1, Eef1d, Wwtr1, Ccr8,
Spag17, Cplx2, Snhg14, Clpp, Uprt, Rxfp2, Rnf43, Gria2, Rabgap1, Nucks1, Nisch, Cep128, Zic1, Smim20, Enpp1, Ptpn2, Scyl1, Trank1, Ptma, Dhx9, Zmym2, Tmprss6, Rsad2, Snap25, Asb7,
Alox8, Atox1, Cfi, Gcdh, Foxp2, Cyb5d2, Aspa, Srp72, Hhatl, Sgcg, Tnfrsf11b, Lrrtm1, Cer1, Atp6v0b, Hprt1, Olfm2, Cbr3, Il2ra, Ptpra, Tpgs2, Mag, Commd9, Grin2d, L1cam, Pcp4l1,
Syap1, Fgf10, Dbnl, Mapk15, Elmod1, Nsun5, Otud7a, Hilpda, Med25, Plcb1, Hip1, Arid4a, Cyp27b1, Hnrnpd, Cpe, Scube3, Cdkl1, Cacnb4, Grin1, Cnot3, Terc, Atp6v1d, Plcb2, Tle4, Vezt,
Ier3ip1, Bahcc1, Gcgr, Smpdl3b, Krt16, Ppp2r5c, Lsm2, Nedd4, Ppargc1a, Nr4a2, Gdf10, Mboat2, Enho, Rhobtb2, Kif13a, Mfng, Slc7a8, Ctsa, Mdga2, Ttc19, Cacna1a, Prf1, Anapc7, Tgds, Gprc5b,
Piezo1, Gigyf2, Sox21, Unc5cl, Ntf3, Col1a1, Bmp6, Shank3, Rad18, Cnr1, Atp13a2, Zyg11b, Slurp1, Sv2c, Stard10, Cnp, Irf2bpl, Neto2, Lyz2, Fam20c, Dnase1l2, Mmut, Cntnap4, Ccnb1ip1, Fgf21,
Adgrl2, Jam3, Vipr2, Ryr1, Gaa, Ccdc198, Mmp14, Spred1, Sele, Zfyve19, Tal2, Bicc1, Lgals3, Fubp1, Ciz1, Cyp19a1, Pygm, Vps13a, Polr2b, Npy5r, Atp5if1, Kash5, Atp13a3, Uchl5, Hmga2,
Fndc3a, Zfhx3, Ppfibp1, Rnd3, Coq8b, Cep19, Pawr, Gal3st1, Pla2g6, Arx, Selenon, Pzp, Xirp2, Irx1, Ghsr, Fnip1, Clptm1l, Dlx5, Efna5, Defb34, Fam193a, Coa8, Gpt2, Mpz, Pamr1,
Champ1, Gcg, Vipr1, Wee2, Dixdc1, Nup54, Fcho1, Cnot6l, Sez6l, Mmaa, Faxc, Lipm, Fgf23, Vegfa, Sez6, Decr1, Slc22a3, Ndufv3, Art5, Fhip1b, Tnf, Tmem132c, Sec11c, Penk, Kcnb2,
Mettl5, Nedd4l, Rnf115, Ehmt1, Defb1, Hmox1, Mrs2, Gpr82, Lnpep, Fmr1, Bpifa2, Ift81, Atp1a3, Lamtor4, Trmt2a, Lats1, Snorc, Adipor1, Wwp1, Ctns, Anxa11, Tnrc18, Klhl22, Vps13b, Acta1,
Gstt1, Cldn12, Lox, Phldb1, Nucb1, Slit1, Bscl2, Pdcd6ip, Tram1, Psap, Ap1s2, Gnao1, Selp, Dlg4, U2surp, Cabp1, Foxd2, Ndfip2, Pnpla1, Ap5m1, Coq9, Bdnf, Cdh11, Chrna7, Coa5,
Hipk3, Rgs17, Mstn, Tysnd1, Bbs1, Opa3, Nrxn2, Lmf1, Zfp524, Foxo3, Ethe1, Grk5, Kcnf1, Ins2, Cisd2, Slitrk1, Rfx7, Grid2, Epc2, Leprotl1, Gtf2ird1, Tg, Fgd5, Ica1, Ube2a,
Eif2ak3, Ankrd28, Ube3a, Ngfr, Gdf5, Myoz3, Cacna1g, Ralbp1, Atp2b3, Mtmr6, Rergl, Cyfip1, Cenpx, Ddit3, Neurod2, Copb2, Pbx4, Dguok, Syt7, Sun1, Selenos, Nptn, Shank1, Gpr45, Ccr10,
Krtap9-3, Napb, Kcnt2, Atm, Plaa, Npy2r, Ehf, Lpar1, Dpp9, Ski, Qrfp, Ireb2, Dnajc7, Fancd2, Prokr2, Trim46, Hydin, Cherp, Fbxo25, Klk15, Arhgap24, C1qtnf1, Dpf3, Caskin1, Slc6a7,
Insyn1, Zscan10, Ugt8a, Srgap3, Selenom, Grin2b, Cenpv, Dcaf8, P3h1, Smap1, Stim1, Gt(ROSA)26Sor, Zfp106, Fads1, Krt34, Zdhhc13, Rcan2, Ten1, Dennd6b, Klhdc2, Wsb2, Npy1r, Actr3b, Plp1, Dst,
Ubqln4, Aqp1, Abi2, Kif6, Slc46a1, Hnrnph2, Wrnip1, Stxbp5l, Scn8a, Esr2, Hmbs, Trim39, Mtm1, Ccnj, Mogat2, Morc2a, Sppl3, Sbspon, Aebp1, Sparc, Negr1, Prex2, Zdhhc16, Usp31, Steap4,
Cav1, Atp7a, Ap3s2, Plcb4, Usp29, Lrfn4, Agbl1, Eif4h, Fuca1, Clcn6, Sod2, Kiss1r, Hexb, Neurog2, Gch1, Kcne1, Psd3, Pik3c2a, Rhoq, Tmem201, Fech, Wwox, Stau1, Foxj1, Prox1,
Lemd3, Tsg101, Rora, Arhgap44, Ppp6r1, Pink1, Afap1l2, Ggt1, Ube2d3, Sdhb, Mysm1, Ppargc1b, Adcy5, Slc27a4, D630045J12Rik, Atp1b1, Myl6b, Rimkla, Clcnkb, Rgs7, Ptger1, Cyp4x1, Ndufs4, Adora2a, Gstm1,
P3h2, Frmd6, Atg2b, Ptx4, Lhfpl6, Cfap119, Ttc12, Fto, Slitrk6, Samd4, Katnip, Grin3b, Krtap17-1, Pex2, Npc1, Prnp, Serpina6, Th, Npepps, Prss35, Alk, Khdrbs2, Dll1, Reln, Maged1,
Selenop, Grik3
